Organism: Homo sapiens
Source: Harmonizome dataset CTD Gene-Chemical Interactions
Set type: chemical
Association: gene-chemical associations by manual literature curation
Measurement: association by literature curation

Genes (48):
AR, CASP4, ABCC2, NFE2L2, IL2RA, YES1, BAX, GCLC, ABCC1, CYP1A1, GSR, IL4, NQO1, MTF1, IL5, CREBBP, KEAP1, EIF2AK3, DDIT3, CASP3, IL2, ABCG2, AHR, IFNG, HMOX1,
GSTP1, IL13, HSPA5, GATA3, GSTA1, CEBPA, GSTA2, GABPA, CD86, CES1, TBX21, NR1I3, GSTM1, SRC, PTEN, CUL3, BCL2, GSK3B, UGT1A6, FGF1, CASP7, IL6, FYN

Gene set: 2-tert-butylhydroquinone
A member of the class of hydroquinones in which one of the ring hydrogens of hydroquinone is replaced by a tert-butyl group. (Chemical Entities of Biological Interest Ontology, CHEBI_78886)
Link: http://ctdbase.org/detail.go?type=chem&acc=C018855
